bisphosphoglycerate 3-phosphatase activity
Macaca mulatta, Gene Ontology annotations

Catalysis of the reaction: (2R)-2,3-bisphosphoglycerate + H2O = (2R)-2-phosphoglycerate + phosphate.

Identifier: GO:0034417
Parent terms: is a phosphatase activity
Aspect: molecular function
Evidence codes: IEA electronic annotation

Genes annotated directly (2):
- PAPSS2 (3'-phosphoadenosine 5'-phosphosulfate synthase 2): enables, IEA
- MINPP1 (multiple inositol-polyphosphate phosphatase 1): enables, IEA
